Organism: Gallus gallus
Source: Gene Ontology annotations
Aspect: molecular function
Evidence codes: IEA electronic annotation

Genes annotated directly (1):
- SIRT4 (sirtuin 4): enables, IEA

GO term: NAD-dependent protein lipoamidase activity
Catalysis of the reaction: (R)-N6-lipoyl-L-lysyl-[protein] + H2O + NAD+ = 2''-O-lipoyl-ADP-D-ribose + L-lysyl-[protein] + nicotinamide.
Identifier: GO:0106419
Parent terms: is a acyltransferase activity, transferring groups other than amino-acyl groups
